Pregnancy in Diabetics
Homo sapiens, Rat Genome Database disease ontology annotations

The state of PREGNANCY in women with DIABETES MELLITUS. This does not include either symptomatic diabetes or GLUCOSE INTOLERANCE induced by pregnancy (DIABETES, GESTATIONAL) which resolves at the end of pregnancy.

Identifier: DOID:9000888
Synonyms: Pregnancy in Diabete; Pregnancy in Diabetes; Pregnancy in Diabetic
Parent terms: is a Pregnancy Complications
Child terms with annotated genes: Fetal Macrosomia (11)
Evidence codes: IDA direct assay; IEP expression pattern; ISO sequence orthology

Genes annotated directly (11):
- ANGPT2 (angiopoietin 2): IEP PMID:15209761
- APOH (apolipoprotein H): IDA PMID:11795690
- BRCC3 (BRCA1/BRCA2-containing complex subunit 3): ISO PMID:18323671
- ENG (endoglin): IEP PMID:18985316
- FGF2 (fibroblast growth factor 2): IEP PMID:14706681
- GAPDH (glyceraldehyde-3-phosphate dehydrogenase): ISO PMID:12716756
- GC (GC vitamin D binding protein): ISO PMID:3948765
- GHRL (ghrelin and obestatin prepropeptide): IEP PMID:19046237
- PAPPA (pappalysin 1): IEP PMID:9512318
- VCAM1 (vascular cell adhesion molecule 1): IEP PMID:20129688
- VEGFA (vascular endothelial growth factor A): ISO PMID:19048427

Further genes annotated to more specific terms (11):
IGFBP3 NYNRIN LIPC NF1 HNF4A IGF1 TRIM28 DIS3 DIS3L2 CTR9 RNF135
